# TCF3 (transcription factor 3)

Organism: Homo sapiens
Source: ChEA3 tissue library, osteoblast
Content: genes co-expressed with the factor in samples of this tissue

Co-expressed genes (300):
SMARCA4, UHRF1, CBX2, MEX3A, STRN4, NUP62, SH3GL1, CARM1, AKT1, EIF4H, CHERP, WDR5, ZNF598, HNRNPUL1, LMNB2, MARCKSL1, DDN, CORO1A, HIC2, EPHB4, SMPD4, DNMT1, CCAR2, RRP1B, FSCN1,
KREMEN2, LSM14B, GNAZ, RNF4, CASP2, VAV2, ILF3, CSNK1E, PRRC2A, TNPO2, HCFC1, XPO6, RNPS1, CACTIN, MARK2, GATAD2A, DBN1, PRR22, GRK2, CTD-2116N17.1, BRPF1, ZNF777, LZTS1, KPNB1, DGKZ,
ARID1A, NCLN, UBTF, PPRC1, REEP4, FOXO3B, H3P6, DHX38, GNAS, HNRNPA0, BRD9, TRIM65, GNA11, GTPBP3, ALKBH4, REXO1, RAVER1, PLAGL2, SRRT, ST3GAL2, NCOR2, MED22, HIRA, ZNF764, BAZ1B,
DAZAP1, R3HDM4, CSK, ACP5, CSNK1G2, RCC2, SOX11, ACTB, KHSRP, DGCR8, PARP1, C21orf58, TMEM108, TAF6, PTBP1, MYB, LTK, ZBED4, NELFB, POLE, IMPDH1, SLC7A5P1, MAP7D1, PHRF1, SLC19A1,
MED15, PCBP4, EDC4, SAMD1, GPRIN1, HEY1, ARHGDIA, TTYH3, LL0XNC01-240C2.1, DHX33, B4GALT2, MEX3D, AGFG2, ATXN7L3, PPP6R1, WDR45B, TEAD2, RGS12, NCOA5, PLEKHG4B, TUSC1, PACSIN2, VARS1, GPC2, TRIM55,
ZC3H18, SAFB, POM121, PDCD11, MAZ, EHMT1, NACC1, SYDE1, TBC1D10B, LMNB1, TLNRD1, SNAPC2, EZH2, NNAT, CLDN4, CDRT15, ZBTB39, CISH, MYBBP1A, ZNF730, ZNF618, FZD9, ZC3H4, NKX2-8, CFL1,
TMEM121B, CHST10, SUPT16H, MKI67, SCAF4, WDR4, MYF6, LYL1, DOT1L, CNOT9, RP11-722G7.1, AC002985.3, RP11-381E24.1, PDIA4, DES, SLC4A2, SH2B2, AC006987.6, EIF4G1, KIF26A, TRIM28, PRR12, UBE2O, CSMD2, ERF,
FXYD6, VANGL2, PAQR4, EPN1, PIAS4, PDAP1, FAAP100, CDK16, ZNF629, SAPCD2, POM121C, RAB8A, PCNX3, KHDRBS1, TICRR, RBM10, POLR2A, NCAPG2, BCAR1, CST5, KIF18B, SCAF1, LMF2, LARP1, CDK5R1,
LRCH4, TAF4, ZNF280B, CASKIN2, SLX4, NES, HGH1, NOS3, RIC8A, OLIG2, HDHD5, NCK2, CPAP, PAGR1, DUSP7, ARHGEF1, E2F8, MEIS2, ZNF710, GNB1, CBFA2T3, ARF1, ACTA1, FANCA, FAM168B,
SLC25A25, RBM14, FAM222A, SLC25A22, MMP9, FGD1, SETD1A, ESPL1, ELAVL1, PLCB3, FRS3, TRRAP, CPSF6, VASH2, SEPTIN9, PRKACA, MAML1, SASS6, PTPN9, MAGED4, MAPKAPK2, PRKCSH, TCERG1, PRCC, RP11-315D16.2,
STK25, KLF14, CDR2L, MBD3, PRXL2B, CNTROB, SRM, PBX4, MAGEA4, MIER2, MAMSTR, DCLRE1B, DDX12P, FLNC, NKAIN4, SLC52A2, GPSM1, MCM4, NDRG4, KCNG1, BMS1, POP1, CAMK2A, LHX6, NUP50,
ARHGAP33, ATAD3A, TUBB6, HNRNPR, FOXD1, KLHL25, KLHL41, NSD2, CAPN15, SSRP1, RCE1, NOLC1, CD274, RTL10, B3GALT6, NEIL2, LARP4B, FNDC5, NKX1-2, TESC, RPS6KA4, SRSF2, TBX20, TMEM177, CARMIL2
